Round Cell Tumor
Homo sapiens, Harmonizome dataset DisGeNET Gene-Disease Associations

Link: https://www.disgenet.org/browser/0/1/0/C3669048
Set type: disease
Association: gene-disease associations curated from genetic association studies
Measurement: genetic association by data aggregation from genome-wide association and other genetic association studies

Genes (12):
- CD99 (CD99 molecule (Xg blood group))
- CIC (capicua transcriptional repressor)
- CLTA (clathrin light chain A)
- DUX4 (double homeobox 4)
- ENO2 (enolase 2)
- ETV4 (ETS variant transcription factor 4)
- EWSR1 (EWS RNA binding protein 1)
- GUCY2D (guanylate cyclase 2D, retinal)
- NCAM1 (neural cell adhesion molecule 1)
- NFATC2 (nuclear factor of activated T cells 2)
- NUTM1 (NUT midline carcinoma family member 1)
- PTPRC (protein tyrosine phosphatase receptor type C)
